Organism: Homo sapiens
Source: ChEA3 tissue library, cervix
Content: genes co-expressed with the factor in samples of this tissue

Co-expressed genes (300):
CHEK2P3, OR51T1, OR2T3, RP11-288D15.1, RP11-17M15.4, TRBV8-2, CYP2A7P1, TRIM42, URAD, NF1P6, USP17L22, OR10H2, REXO1L6P, GSTA7P, FGF6, TRGJP1, FAM47B, RP11-583F24.3, AP000859.4, DAZ4, DEFB117, DEFB128, E2F6P2, IGLVIV-64, NDUFA5P7,
OR10K1, OR12D1, OR2Y1, OR7E85P, RP11-12N13.2, RP11-483E23.3, SLC9B1P1, UBE2DNL, OR2T35, LCE2B, OR4N5, TAAR6, SSTR4, RP11-81M19.1, OR2M5, SCGB1D1, RP11-474L11.3, OR1E1, AC092170.1, KRTAP10-3, KB-1183D5.16, GNL2P1, TRIM64, OR5J2, OR4C5,
OR13G1, CTD-2049O17.1, OR2M3, OR5H15, SOX14, RP11-702C7.1, NF1P11, GTF2IP8, RP4-725G10.4, OR5L2, TRBV25OR9-2, RP11-101B14.1, RP5-905H7.7, SPATA31D1, KB-67B5.12, USP17L9P, RP11-511P7.4, UGT1A9, UGT1A8, GSTA2, IGLV3-17, OR9Q2, NF1P1, RP1-62D2.4, KRT71,
ACTR3BP3, MOS, RP4-614C10.3, UGT2B25P, USP17L14P, OR56A1, OR1N2, RP5-1003J2.4, FDX1P2, IGKV1D-42, TCP11X1, FAM90A23, TRAV10, DUX4L16, GPR33, TMEM225, FSCB, OR13F1, TSPY2, AC007064.29, OR4X1, OR7C2, OR4A47, ASCL4, FMO7P,
PRSS3P5, SPATA31E3P, NF1P9, LALBA, RBMY1HP, RP4-801G22.3, USP17L23, FAM47C, SPATA31A3, GU182360.3, NEUROG1, TRDV1, KRTAP21-4P, AC103563.7, RP11-570J4.2, RP11-19J5.1, ADAD1, PRB4, CIMIP4, SLC22A12, GOT1L1, RPL29P28, SDHDP1, OR5B2, LRFN2,
RP11-505O17.1, OR4M1, USP17L6P, AMELX, THAP12P4, RP11-144C9.1, C1orf185, CTB-158E9.2, RLBP1, TRAPPC13P1, NF1P12, MRE11P1, NDUFB11P1, RP5-1092L12.2, RP11-959F10.4, RP11-626A5.2, OTOP3, HMGN2P16, RP11-3B7.7, LCE2A, RP11-244K5.7, RP11-744H18.1, SFR1P2, GEMIN8P3, RP11-822E23.3,
RP1-152L7.9, OPN1MW3, GM2AP1, SOHLH1, CTBP2P6, HSPE1P19, SLC22A6, OTC, CYP4F27P, MPPED1, KNCN, MYOD1, RPL39P18, SNAI1P1, GEMIN2P2, OR3A1, OLIG3, OR56A4, OR52B4, TRIM49B, CYP11B1, CRYBA4, SPAM1, MROH2B, RP4-680D5.4,
TAS1R2, ZNF705CP, CPXCR1, RPL5P16, BX842568.4, RESP18, MAGEE2, TAS2R8, CTD-2014N11.3, AC111200.7, REXO1L12P, RP11-12L8.2, DEFB135, GRAMD4P6, MRPS36P3, MTND6P14, OR9I1, RP11-282M16.1, UGT1A11P, EEF1DP6, SLC35G4, KRTAP16-1, UNCX, OR2L3, RP11-655G22.2,
CYP2A13, RP11-1267H10.1, OR1D4, RP11-14J16.1, LL22NC03-84E4.8, LRRC52, ZNF72BP, RP11-467D10.2, RP11-3K16.1, ALK, RP1-161N10.1, OR4E1, OR4K17, MRPS6P4, NMNAT1P4, RP11-324J13.3, RP11-440D17.1, RPL6P5, GS1-388B5.6, RP13-644M16.2, RP5-998G20.1, CLDN25, CSN1S1, RP11-730B22.1, MTCYBP27,
UGT2B28, AC107399.1, GNAQP1, RP11-369J21.11, OOSP2, OR4C3, TRBV7-7, RP11-550A18.1, RP11-164N20.2, SNRPFP2, OR9L1P, GABRG2, NLRP5, CTA-444M12.3, RP11-89B16.2, RP11-554D14.5, CTC-260E6.9, SPATA31D4, LARP7P2, OR11I1P, RP11-657G5.2, RP11-589F4.2, SMIM11P1, COX6CP12, RP11-726G23.2,
AP000889.2, CTD-2335L22.6, LA16C-2F2.5, LA16C-60G3.5, NF1P3, OR7D1P, RP11-1277H1.3, RP11-340I6.4, RP11-468N14.10, RP11-61K20.1, RP11-94P11.3, SSU72L1, LONRF2P1, OSBPL9P3, AC004866.3, MAGEB1, RPL9P33, MTND4P8, SMR3B, NANOGP9, FGF3, IGBP1P3, RP11-324H7.1, RP4-761I2.5, RP11-787P24.2,
AF228730.5, AC073325.2, FAM90A27P, RP3-481A17.1, KRTAP9-1, CTC-575C13.4, CTD-2503O16.1, IGKV2D-23, OR2M4, OR2T10, RP11-1057N3.2, RP11-696F10.1, RP11-496D1.2, LL22NC03-24A12.9, CTB-56J15.1, LL0YNC03-29C1.1, RP11-429P7.1, AC137527.2, CTD-2526L21.3, CTD-3187F8.7, IGKV2D-10, MEMO1P5, RP11-15E1.4, RP11-174C7.1, RP11-235G24.2

Transcription factor: SOX1 (SRY-box transcription factor 1)
